# Dysequilibrium syndrome

Organism: Homo sapiens
Source: DisGeNET, curated associations
Class: Disease or Syndrome

Associated genes (5):
- VLDLR (very low density lipoprotein receptor): score 0.35; ORPHANET; 1 papers
- WDR81 (WD repeat domain 81): score 0.32; ORPHANET; 1 papers
- CA8 (carbonic anhydrase 8 (inactive)): score 0.31; ORPHANET; 1 papers
- ATP8A2 (ATPase phospholipid transporting 8A2): score 0.31; ORPHANET; 1 papers
- TUBB2B (tubulin beta 2B class IIb): score 0.30; ORPHANET; 1 papers

UMLS: C0394006
